Pathway: altered mitochondrial autophagy pathway
Species: Rattus norvegicus
Database: Rat Genome Database Pathway Ontology annotations
Description: A mitophagy pathway that deviates from what its normal course should be. Mitochondrial damage and altered mitophagy pathway have been implicated in neurodegenerative diseases associated with aging, such as Parkinson, Huntington and Alzheimer diseases.
Identifier: PW:0001958
Parent terms: is a altered non-apoptotic cell death pathway; is a mitochondrial autophagy pathway; is a altered mitochondria homeostasis pathway; is a altered cellular autophagy
Evidence codes: ISO sequence orthology

Genes annotated directly (2):
- Pink1 (PTEN induced kinase 1): ISO PMID:24735649
- Prkn (parkin RBR E3 ubiquitin protein ligase): ISO PMID:24735649
